ZHX3 (zinc fingers and homeoboxes 3)
Homo sapiens, ChEA3, GTEx co-expression library

Content: the 300 genes whose expression follows the factor's most closely across GTEx samples

Co-expressed genes (300):
DIXDC1, ZMYND11, C3orf70, PRUNE2, TCEAL3, GPR21, ADD1, FAM168B, NACC2, KLHL42, DIP2C, CDC42BPA, SORBS1, DMWD, IRAG1, INPP5A, ADARB1, ADH5, ERC1, AKT3, FAM20B, DNAAF9, PALLD, NFYB, BCL2L2,
TAF9B, FERMT2, RTL6, LMOD1, CTIF, CBX7, SLC45A1, DAAM2, CRYZL1, TCEAL4, CALD1, KCNMA1, MXI1, CACNB2, ARMC9, KCNMB1, SOBP, DIPK1A, NFIA, DGKG, TCEAL1, IFT38, RBSN, PTBP3, ARHGAP10,
FGD5-AS1, NLGN1, B4GALT3, LPP, BBS1, SELENOM, HERC2, EPHA7, CAMK2G, PTBP2, SGCB, MPDZ, KATNAL1, GNPDA2, ZFYVE21, ADCY5, ZNF470, ZFR, PRKD2, DENND2D, TMEM47, C5orf24, CC2D2A, HPSE2, MAGI2,
SPART, TRABD, ANTXR2, KCNB1, MSRB3, TSPYL3, PARVA, RUSC2, ARHGEF25, LYPLA2, CASP2, DPYSL3, PPP1CB, MYH11, ZNRF3, LSM11, PCDH7, LRCH2, CCND2-AS1, NCKAP1, H2AZ2, PCDHGB7, KLHL23, HIF3A, CYP2U1,
CAB39L, PDZRN3, S1PR3, ARRDC1, IGSF9B, VAMP8, LIFR-AS1, HCP5, ANGPTL1, RAB31, PPP1CA, GPC4, OCRL, ARHGEF17, PGBD1, RSF1, PSD4, F11R, PPP1R12A, HLF, PLEKHA3, PTPN2, ARHGEF26, SYNM, EML1,
KANK2, PNMA1, TOR1AIP1, SEC22C, RHBDF2, MXRA7, PTPN11, ZBTB4, ZCCHC24, SLITRK3, NKD1, ADPGK, KCNQ4, CBX6, ANKS1A, ZEB1, ITPR1, MYLK, HECTD2, CSRP1, LCA5, WWTR1, GGA3, TRMT61A, RAD9A,
TOB2, PRICKLE2, STON1, RHEB, RBPMS, DEF6, PRDM11, CHMP3, LINC00163, JAM3, FAXC, COL4A6, LIN52, IFT54, PIM3, LOH12CR2, NBEAL2, SSBP2, SLC50A1, ATP10A, SAP30L, TAPBP, METTL24, COL4A5, CASP10,
NT5DC3, RPIA, HDAC9, BMPR1A, EID1, WLS, PGM5, CDC42BPB, CDS2, ATP8B2, MBD5, TYK2, BCL9, FAT3, NRP2, SH3BP1, PAQR3, GNA12, SPARCL1, FBXO30, PDZRN4, TRPC1, PCDHB10, RNPEP, MANBAL,
TNS1, BMPR1B, MARK1, PSMB8, PCDHGB1, TGFB1I1, MYL9, COX20, CSK, TEN1, SPOP, ZFP2, FOXF2, ZNF700, BRD3, CAPZA1, PCDHGC3, NEGR1, CSPG4, ZNF217, GTF2H5, PGAP2, WASF3, MIR497HG, FAM66C,
CEP104, APH1A, TBC1D22A, ACTN1, SETD1B, IPO9, MINDY3, GSTK1, VPS45, TET2, LIMK2, MOCS2, DACT3, TNRC6C, LIG1, ENOX1, RGMA, PCDHGA9, SH2D3A, IRF3, TAP1, CASP4, ASH1L, TNFRSF10A, SEMA3E,
ARB2A, NT5C3B, ZNF568, APEX2, NLRC5, RIPK3, ARMC1, OSTF1, RASSF8, ZNF358, TTLL7, FRS2, PPP2CB, ZFP28, THRA, C6orf89, SMTN, BMI1, RARB, RPS6KC1, TAP2, CACNA1H, SLMAP, PYGB, CKB,
GNAZ, WDR55, HHIPL1, PJA2, HDGFL3, HABP4, FBXO46, TTC23, CAMSAP2, FAM13B, RBFOX2, ZNF354C, SPIRE1, ZBTB47, PABPC5, STXBP4, ENAH, PSME2, SLC35A2, PPP1R14A, ITGA1, FAM168A, SBDSP1, VCL, REEP1
